Disease: retinitis pigmentosa 28
Species: Xenopus tropicalis
Database: Alliance of Genome Resources disease annotations
Description: A retinitis pigmentosa that has material basis in mutation in the FAM161A gene on chromosome 2p15.
Identifier: DOID:0110365
Synonyms: FAM161A-related condition; FAM161A-RELATED DISORDERS; retinitis pigmentosa type 28; RP28
Parent terms: is a autosomal recessive disease; is a retinitis pigmentosa
Evidence codes: IEA electronic annotation

Associated genes (1):
- fam161a (FAM161A, centrosomal protein): implicated via orthology, IEA based on FAM161A (Hsa), Fam161a (Mmu)
